Organism: Rattus norvegicus
Source: Gene Ontology annotations
Aspect: biological process
Evidence codes: IDA direct assay; ISO sequence orthology

Genes annotated directly (3):
- Lyn (LYN proto-oncogene, Src family tyrosine kinase): involved in, ISO
- Nme1 (NME/NM23 nucleoside diphosphate kinase 1): involved in, IDA PMID:7737424
- Nme2 (NME/NM23 nucleoside diphosphate kinase 2): involved in, IDA PMID:7737424

Further genes annotated to more specific terms (55):
Mir125b1, Clec2d, Ubash3b, Ptpn2, Gpr68, Tjp2, Zfpm1, Trib1, Erfe, Inpp5d, Fstl3, Pilrb1, Gata2, Fbxw7, Apcs, Myc, Ceacam1, Cldn18, Mafb, Pirb, Ifng, Gpr55, Calca, Nf1, Tnfrsf11b,
Inpp4b, Fbn1, Lilrb4, Tnfaip6, Gpr137b, Hoxa7, Adipoq, Prdm16, Ctnnb1, Taok3, Il4, Stac2, Tob2, Lrrc17, Rab44, Sfrp1, Ifnb1, Qki, Cdk6, Thoc5, Tmem178a, C1qc, Cul4a, Ccl3, Zbtb46,
Runx1, Mir125b2, Rara, Pias3, Pik3r1

GO term: negative regulation of myeloid leukocyte differentiation
Any process that stops, prevents, or reduces the frequency, rate, or extent of myeloid leukocyte differentiation.
Identifier: GO:0002762
Synonyms: down regulation of myeloid leukocyte differentiation; down-regulation of myeloid leukocyte differentiation; downregulation of myeloid leukocyte differentiation
Parent terms: is a regulation of myeloid leukocyte differentiation; is a negative regulation of myeloid cell differentiation; is a negative regulation of leukocyte differentiation
Regulates: negatively regulates myeloid leukocyte differentiation
Child terms with annotated genes: negative regulation of granulocyte differentiation (10); negative regulation of macrophage differentiation (8); negative regulation of monocyte differentiation (9); negative regulation of osteoclast differentiation (34); negative regulation of mast cell differentiation (1)
